microRNA set: regulation of apoptotic process (GO:0042981)
Species: Mus musculus
Database: miEAA, GO Annotations indirect mature

microRNAs (287):
mmu-miR-93-5p, mmu-miR-204-5p, mmu-miR-342-3p, mmu-miR-466m-5p, mmu-miR-146a-5p, mmu-miR-208b-3p, mmu-miR-297a-5p, mmu-let-7b-5p, mmu-miR-495-3p, mmu-let-7e-5p, mmu-miR-17-5p, mmu-miR-879-5p, mmu-miR-326-3p, mmu-miR-384-5p, mmu-miR-410-5p, mmu-miR-410-3p, mmu-miR-501-3p, mmu-miR-503-5p, mmu-let-7g-5p, mmu-miR-3105-3p, mmu-miR-1188-5p, mmu-miR-615-5p, mmu-miR-27a-3p, mmu-miR-338-5p, mmu-miR-466d-5p,
mmu-miR-466j, mmu-miR-142a-3p, mmu-miR-590-5p, mmu-miR-3102-3p, mmu-miR-467h, mmu-miR-344e-3p, mmu-miR-669b-5p, mmu-miR-21a-5p, mmu-miR-125a-3p, mmu-miR-342-5p, mmu-miR-129-5p, mmu-miR-338-3p, mmu-miR-291a-3p, mmu-miR-5104, mmu-miR-3071-5p, mmu-miR-448-3p, mmu-miR-467d-5p, mmu-miR-421-5p, mmu-miR-669j, mmu-miR-290a-5p, mmu-miR-199a-3p, mmu-miR-27a-5p, mmu-miR-1264-3p, mmu-miR-3065-5p, mmu-miR-466l-3p,
mmu-miR-760-3p, mmu-miR-434-3p, mmu-miR-687, mmu-miR-30e-5p, mmu-miR-466k, mmu-miR-3087-3p, mmu-miR-511-5p, mmu-miR-3963, mmu-miR-466e-5p, mmu-miR-125a-5p, mmu-miR-878-5p, mmu-miR-466c-3p, mmu-miR-190a-5p, mmu-miR-210-3p, mmu-miR-761, mmu-miR-344f-5p, mmu-miR-3099-3p, mmu-miR-3473d, mmu-miR-96-5p, mmu-miR-669f-3p, mmu-miR-3473a, mmu-miR-344f-3p, mmu-miR-1192, mmu-miR-712-5p, mmu-miR-15a-5p,
mmu-miR-7578, mmu-miR-219a-5p, mmu-miR-10b-5p, mmu-miR-690, mmu-miR-1894-5p, mmu-miR-29b-1-5p, mmu-miR-23a-3p, mmu-miR-1199-5p, mmu-miR-466o-3p, mmu-miR-3064-5p, mmu-miR-467e-5p, mmu-miR-329-3p, mmu-miR-205-5p, mmu-miR-34a-5p, mmu-miR-324-3p, mmu-miR-3470a, mmu-miR-3112-5p, mmu-miR-449a-5p, mmu-miR-466i-5p, mmu-miR-129-2-3p, mmu-miR-181c-5p, mmu-miR-302b-3p, mmu-miR-29a-3p, mmu-miR-136-5p, mmu-miR-7b-5p,
mmu-miR-152-3p, mmu-miR-466n-5p, mmu-miR-3072-3p, mmu-miR-3098-3p, mmu-miR-1962, mmu-miR-292a-5p, mmu-miR-148b-3p, mmu-miR-467f, mmu-miR-1b-5p, mmu-miR-339-5p, mmu-miR-150-5p, mmu-miR-1960, mmu-miR-3076-3p, mmu-miR-759, mmu-miR-24-3p, mmu-miR-466q, mmu-miR-680, mmu-miR-654-3p, mmu-miR-30c-5p, mmu-miR-23b-3p, mmu-miR-206-3p, mmu-miR-125b-5p, mmu-miR-29c-3p, mmu-miR-20b-5p, mmu-miR-741-3p,
mmu-miR-381-3p, mmu-miR-302d-3p, mmu-miR-106a-5p, mmu-miR-148a-3p, mmu-miR-541-5p, mmu-miR-16-5p, mmu-miR-380-3p, mmu-miR-30b-3p, mmu-miR-1941-5p, mmu-miR-30a-5p, mmu-miR-669m-5p, mmu-miR-202-5p, mmu-miR-22-3p, mmu-miR-344g-3p, mmu-miR-7a-5p, mmu-miR-149-5p, mmu-miR-182-5p, mmu-miR-29a-5p, mmu-miR-467c-5p, mmu-miR-5127, mmu-miR-1943-5p, mmu-miR-351-5p, mmu-miR-453, mmu-miR-344d-3p, mmu-miR-706,
mmu-miR-151-5p, mmu-miR-301b-3p, mmu-miR-5108, mmu-miR-466m-3p, mmu-let-7f-5p, mmu-miR-98-5p, mmu-miR-217-5p, mmu-miR-3066-5p, mmu-miR-674-5p, mmu-miR-298-5p, mmu-miR-5125, mmu-miR-693-3p, mmu-miR-5101, mmu-miR-875-3p, mmu-miR-362-5p, mmu-miR-145a-5p, mmu-miR-223-3p, mmu-miR-29b-3p, mmu-miR-1969, mmu-miR-466l-5p, mmu-miR-466h-5p, mmu-miR-684, mmu-miR-377-3p, mmu-miR-871-5p, mmu-miR-669c-3p,
mmu-miR-1946b, mmu-miR-195a-5p, mmu-miR-767, mmu-miR-129-1-3p, mmu-miR-425-5p, mmu-miR-1946a, mmu-miR-185-5p, mmu-miR-124-3p, mmu-miR-3089-5p, mmu-miR-295-3p, mmu-miR-181a-5p, mmu-miR-3110-5p, mmu-miR-3097-3p, mmu-miR-466i-3p, mmu-miR-505-5p, mmu-miR-466f-3p, mmu-miR-26a-5p, mmu-miR-1195, mmu-miR-340-5p, mmu-miR-105, mmu-miR-500-3p, mmu-miR-466a-5p, mmu-miR-539-3p, mmu-let-7a-5p, mmu-miR-466p-5p,
mmu-miR-203-3p, mmu-miR-1961, mmu-miR-1a-3p, mmu-miR-466g, mmu-miR-208a-3p, mmu-miR-34b-5p, mmu-miR-3109-3p, mmu-miR-335-3p, mmu-miR-2136, mmu-miR-429-3p, mmu-miR-155-5p, mmu-miR-3968, mmu-miR-101a-3p, mmu-miR-3085-3p, mmu-miR-344-3p, mmu-miR-5124a, mmu-miR-5133, mmu-miR-222-3p, mmu-let-7d-5p, mmu-miR-667-3p, mmu-miR-485-5p, mmu-miR-134-5p, mmu-miR-202-3p, mmu-miR-30b-5p, mmu-miR-3470b,
mmu-miR-466b-3p, mmu-miR-10a-5p, mmu-miR-3473c, mmu-miR-501-5p, mmu-miR-31-5p, mmu-miR-376b-3p, mmu-miR-363-5p, mmu-miR-499-5p, mmu-miR-20a-5p, mmu-let-7c-5p, mmu-miR-181d-5p, mmu-miR-19b-3p, mmu-miR-1251-5p, mmu-miR-344c-3p, mmu-miR-717, mmu-miR-876-5p, mmu-miR-709, mmu-miR-1933-3p, mmu-miR-758-3p, mmu-miR-214-3p, mmu-miR-1187, mmu-miR-30d-5p, mmu-miR-467a-5p, mmu-miR-653-5p, mmu-miR-181b-5p,
mmu-miR-10a-3p, mmu-miR-669d-5p, mmu-let-7i-5p, mmu-miR-546, mmu-miR-122-5p, mmu-miR-665-3p, mmu-miR-187-3p, mmu-miR-467b-5p, mmu-miR-5135, mmu-miR-451a, mmu-miR-3076-5p, mmu-miR-9-5p, mmu-miR-3475-3p, mmu-miR-302a-3p, mmu-miR-141-3p, mmu-miR-138-5p, mmu-miR-1904, mmu-miR-106b-5p, mmu-miR-92a-2-5p, mmu-miR-384-3p, mmu-miR-146b-5p, mmu-miR-294-3p, mmu-miR-199a-5p, mmu-miR-692, mmu-miR-882,
mmu-miR-200a-3p, mmu-miR-1197-3p, mmu-miR-5114, mmu-miR-1927, mmu-miR-466p-3p, mmu-miR-139-5p, mmu-miR-3082-5p, mmu-miR-452-3p, mmu-miR-497a-5p, mmu-miR-362-3p, mmu-miR-203-5p, mmu-miR-669i
